Organism: Homo sapiens
Source: Harmonizome dataset GeneRIF Biological Term Annotations
Set type: biological term
Association: gene-biological term associations from literature-supported statements describing functions of genes
Measurement: association by literature curation

Genes (7):
TNF, CD40LG, ITGB1, CMA1, RHOA, PTK2, CORO1C

Gene set: fakmediated
